# adaxial/abaxial axis specification

Organism: Arabidopsis thaliana
Source: Gene Ontology annotations
Aspect: biological process
Evidence codes: IBA biological aspect of ancestor; IMP mutant phenotype

The establishment, maintenance and elaboration of the adaxial / abaxial axis. Adaxial refers to being situated toward an axis of an anatomical structure. Abaxial refers to being situated away from an axis of an anatomical structure.

Genes annotated directly (10):
- PHV (Homeobox-leucine zipper family protein / lipid-binding START domain-containing protein): acts upstream of or within, IMP PMID:11395776
- ZPR4 (ncRNA): involved in, IBA
- POP2 (Pyridoxal phosphate (PLP)-dependent transferases superfamily protein): involved in, IMP PMID:21690177
- ZPR3 (binding protein): acts upstream of or within, IMP PMID:18055602 | involved in, IBA
- PRS (Homeodomain-like superfamily protein): acts upstream of or within, IMP PMID:11751640
- AS2 (Lateral organ boundaries (LOB) domain family protein): acts upstream of or within, IMP PMID:18849474
- ZPR2 (binding protein): involved in, IBA
- ZPR1 (binding protein): acts upstream of or within, IMP PMID:18055602 | involved in, IBA
- KAN (Homeodomain-like superfamily protein): acts upstream of or within, IMP PMID:18849474
- ALDH5F1 (aldehyde dehydrogenase 5F1): involved in, IMP PMID:21690177

Further genes annotated to more specific terms (21):
- AE7 (MIP18 family protein (DUF59))
- AFO (Plant-specific transcription factor YABBY family protein)
- AS1 (myb-like HTH transcriptional regulator family protein)
- AT5G02460 (Dof-type zinc finger DNA-binding family protein)
- BOP1 (Ankyrin repeat family protein / BTB/POZ domain-containing protein)
- BOP2 (Ankyrin repeat family protein / BTB/POZ domain-containing protein)
- CRC (Plant-specific transcription factor YABBY family protein)
- DCL4 (dicer-like 4)
- ER
- HD2B (histone deacetylase 2B)
- HDA3 (histone deacetylase 3)
- HST
- IAMT1 (IAA carboxylmethyltransferase 1)
- INO (Plant-specific transcription factor YABBY family protein)
- KAN2 (Homeodomain-like superfamily protein)
- LUG (transcriptional corepressor LEUNIG)
- LUH (LEUNIG-like protein)
- PHB (Homeobox-leucine zipper family protein / lipid-binding START domain-containing protein)
- REV (Homeobox-leucine zipper family protein / lipid-binding START domain-containing protein)
- YAB3 (Plant-specific transcription factor YABBY family protein)
- YAB5 (plant-specific transcription factor YABBY family protein)

Identifier: GO:0009943
Parent terms: is a axis specification; part of adaxial/abaxial pattern specification
Child terms with annotated genes: polarity specification of adaxial/abaxial axis (24)
